Negative Regulation of MAPK Cascade (GO:0043409)
Homo sapiens, Enrichr library GO Biological Process 2026

Set type: genes annotated to a Gene Ontology biological process
Resource: http://www.geneontology.org/

Genes (130):
- ITCH (itchy E3 ubiquitin protein ligase)
- DUSP29 (dual specificity phosphatase 29)
- ABCA7 (ATP binding cassette subfamily A member 7)
- NHERF1 (NHERF family PDZ scaffold protein 1)
- TAOK3 (TAO kinase 3)
- PRDM15 (PR/SET domain 15)
- AMBP (alpha-1-microglobulin/bikunin precursor)
- DUSP8 (dual specificity phosphatase 8)
- IGF1R (insulin like growth factor 1 receptor)
- MEN1 (menin 1)
- PTPRR (protein tyrosine phosphatase receptor type R)
- PINK1 (PTEN induced kinase 1)
- GSTP1 (glutathione S-transferase pi 1)
- UCHL1 (ubiquitin C-terminal hydrolase L1)
- PSMD10 (proteasome 26S subunit, non-ATPase 10)
- SEMA6A (semaphorin 6A)
- LAX1 (lymphocyte transmembrane adaptor 1)
- CNKSR3 (CNKSR family member 3)
- IL1B (interleukin 1 beta)
- AIDA (axin interactor, dorsalization associated)
- DUSP9 (dual specificity phosphatase 9)
- F2RL1 (F2R like trypsin receptor 1)
- ITGB1BP1 (integrin subunit beta 1 binding protein 1)
- DUSP6 (dual specificity phosphatase 6)
- DAG1 (dystroglycan 1)
- DUSP10 (dual specificity phosphatase 10)
- TRIB1 (tribbles pseudokinase 1)
- SIRPA (signal regulatory protein alpha)
- CYLD (CYLD lysine 63 deubiquitinase)
- MISO1 (mitochondrial inner membrane subdomain organizer 1)
- DSG3 (desmoglein 3)
- SH3GL2 (SH3 domain containing GRB2 like 2, endophilin A1)
- LILRB4 (leukocyte immunoglobulin like receptor B4)
- DUSP5 (dual specificity phosphatase 5)
- DUSP3 (dual specificity phosphatase 3)
- TRIB3 (tribbles pseudokinase 3)
- CAV3 (caveolin 3)
- RGS2 (regulator of G protein signaling 2)
- CDK5RAP3 (CDK5 regulatory subunit associated protein 3)
- DUSP13B (dual specificity phosphatase 13B)
- STK38 (serine/threonine kinase 38)
- CD300A (CD300a molecule)
- DUSP26 (dual specificity phosphatase 26)
- SYNJ2BP (synaptojanin 2 binding protein)
- FBLN1 (fibulin 1)
- STYXL2 (serine/threonine/tyrosine interacting like 2)
- PTPN2 (protein tyrosine phosphatase non-receptor type 2)
- PTPRJ (protein tyrosine phosphatase receptor type J)
- DLG1 (discs large MAGUK scaffold protein 1)
- FOXM1 (forkhead box M1)
- MECOM (MDS1 and EVI1 complex locus)
- DUSP4 (dual specificity phosphatase 4)
- ZMYND11 (zinc finger MYND-type containing 11)
- DEFB114 (defensin beta 114)
- HDAC3 (histone deacetylase 3)
- P2RX7 (purinergic receptor P2X 7)
- SH2B3 (SH2B adaptor protein 3)
- PP2D1 (protein phosphatase 2C like domain containing 1)
- PRKCD (protein kinase C delta)
- SPRY3 (sprouty RTK signaling antagonist 3)
- AGT (angiotensinogen)
- PPARG (peroxisome proliferator activated receptor gamma)
- APOE (apolipoprotein E)
- PAQR3 (progestin and adipoQ receptor family member 3)
- PSCA (prostate stem cell antigen)
- GPER1 (G protein-coupled estrogen receptor 1)
- DUSP1 (dual specificity phosphatase 1)
- PPIA (peptidylprolyl isomerase A)
- SPRED2 (sprouty related EVH1 domain containing 2)
- SMAD4 (SMAD family member 4)
- ADIPOQ (adiponectin, C1Q and collagen domain containing)
- EPHA4 (EPH receptor A4)
- DUSP2 (dual specificity phosphatase 2)
- SMPD1 (sphingomyelin phosphodiesterase 1)
- EMILIN1 (elastin microfibril interfacer 1)
- DUSP19 (dual specificity phosphatase 19)
- PPEF2 (protein phosphatase with EF-hand domain 2)
- SH3RF2 (SH3 domain containing ring finger 2)
- CAV1 (caveolin 1)
- DUSP16 (dual specificity phosphatase 16)
- PTPN22 (protein tyrosine phosphatase non-receptor type 22)
- LMO3 (LIM domain only 3)
- RGS14 (regulator of G protein signaling 14)
- GPS2 (G protein pathway suppressor 2)
- SPRED3 (sprouty related EVH1 domain containing 3)
- IGBP1 (immunoglobulin binding protein 1)
- PEBP1 (phosphatidylethanolamine binding protein 1)
- DACT1 (dishevelled binding antagonist of beta catenin 1)
- PRKN (parkin RBR E3 ubiquitin protein ligase)
- PHB1 (prohibitin 1)
- CBLC (Cbl proto-oncogene C)
- FOXO1 (forkhead box O1)
- GBP1 (guanylate binding protein 1)
- SBNO1 (strawberry notch homolog 1)
- SPRY1 (sprouty RTK signaling antagonist 1)
- EPHB2 (EPH receptor B2)
- PTPRC (protein tyrosine phosphatase receptor type C)
- EZR (ezrin)
- PIK3CB (phosphatidylinositol-4,5-bisphosphate 3-kinase catalytic subunit beta)
- MYC (MYC proto-oncogene, bHLH transcription factor)
- TLR4 (toll like receptor 4)
- LYN (LYN proto-oncogene, Src family tyrosine kinase)
- XBP1 (X-box binding protein 1)
- PER1 (period circadian regulator 1)
- TREM2 (triggering receptor expressed on myeloid cells 2)
- PTPN1 (protein tyrosine phosphatase non-receptor type 1)
- MARVELD3 (MARVEL domain containing 3)
- DUSP7 (dual specificity phosphatase 7)
- SPRY4 (sprouty RTK signaling antagonist 4)
- CDK12 (cyclin dependent kinase 12)
- TNIP1 (TNFAIP3 interacting protein 1)
- FLCN (folliculin)
- KLHL31 (kelch like family member 31)
- RPS6KA6 (ribosomal protein S6 kinase A6)
- NCOR1 (nuclear receptor corepressor 1)
- WNK2 (WNK lysine deficient protein kinase 2)
- FKTN (fukutin)
- RANBP9 (RAN binding protein 9)
- PIN1 (peptidylprolyl cis/trans isomerase, NIMA-interacting 1)
- SPRY2 (sprouty RTK signaling antagonist 2)
- DAB2IP (DAB2 interacting protein)
- SPRED1 (sprouty related EVH1 domain containing 1)
- IRAK3 (interleukin 1 receptor associated kinase 3)
- PIK3R2 (phosphoinositide-3-kinase regulatory subunit 2)
- RASGRF1 (Ras protein specific guanine nucleotide releasing factor 1)
- ZNF675 (zinc finger protein 675)
- GBA1 (glucosylceramidase beta 1)
- PRMT1 (protein arginine methyltransferase 1)
- NF1 (neurofibromin 1)
- QARS1 (glutaminyl-tRNA synthetase 1)
